TG(14:1(9Z)/20:1(11Z)/20:3(5Z,8Z,11Z))
Homo sapiens, Harmonizome dataset HMDB Metabolites of Enzymes

Link: http://www.hmdb.ca/metabolites/HMDB47982
Set type: metabolite
Association: protein-metabolite associations by manual literature curation
Measurement: association by literature curation

Genes (34):
- APOA1 (apolipoprotein A1)
- APOA4 (apolipoprotein A4)
- APOA5 (apolipoprotein A5)
- APOB (apolipoprotein B)
- APOC3 (apolipoprotein C3)
- APOE (apolipoprotein E)
- CD36 (CD36 molecule (CD36 blood group))
- CEL (carboxyl ester lipase)
- CES1 (carboxylesterase 1)
- CETP (cholesteryl ester transfer protein)
- CPT1A (carnitine palmitoyltransferase 1A)
- CPT1B (carnitine palmitoyltransferase 1B)
- CPT2 (carnitine palmitoyltransferase 2)
- DGAT1 (diacylglycerol O-acyltransferase 1)
- DGAT2 (diacylglycerol O-acyltransferase 2)
- LIPA (lipase A, lysosomal acid type)
- LIPC (lipase C, hepatic type)
- LIPE (lipase E, hormone sensitive type)
- LIPF (lipase F, gastric type)
- LIPG (lipase G, endothelial type)
- LPL (lipoprotein lipase)
- MGLL (monoglyceride lipase)
- MOGAT1 (monoacylglycerol O-acyltransferase 1)
- MOGAT2 (monoacylglycerol O-acyltransferase 2)
- MOGAT3 (monoacylglycerol O-acyltransferase 3)
- MTTP (microsomal triglyceride transfer protein)
- P4HB (prolyl 4-hydroxylase subunit beta)
- PLB1 (phospholipase B1)
- PNLIP (pancreatic lipase)
- PNLIPRP1 (pancreatic lipase related protein 1)
- PNLIPRP2 (pancreatic lipase related protein 2 (gene/pseudogene))
- PNPLA3 (patatin like domain 3, 1-acylglycerol-3-phosphate O-acyltransferase)
- PNPLA4 (patatin like domain 4, phospholipase and triacylglycerol lipase)
- SLC27A1 (solute carrier family 27 member 1)
